Set: HOXD3
Species: Homo sapiens
Database: Harmonizome dataset Pathway Commons Protein-Protein Interactions
Description: homeobox D3. This gene belongs to the homeobox family of genes. The homeobox genes encode a highly conserved family of transcription factors that play an important role in morphogenesis in all multicellular organisms. Mammals possess four similar homeobox gene clusters, HOXA, HOXB, HOXC and HOXD, located on different chromosomes, consisting of 9 to 11 genes arranged in tandem. This gene is one of several homeobox HOXD genes located at 2q31-2q37 chromosome regions. Deletions that removed the entire HOXD gene cluster or 5' end of this cluster have been associated with severe limb and genital abnormalities. The protein encoded by this gene may play a role in the regulation of cell adhesion processes. [provided by RefSeq, Jul 2008] (NCBI Entrez Gene Database, 3232)
Link: http://www.ncbi.nlm.nih.gov/gene/3232
Set type: interacting protein
Association: protein-protein associations from low-throughput or high-throughput protein-protein interaction data
Measurement: association by data aggregation

Genes (4):
- DDB1 (damage specific DNA binding protein 1)
- ALX4 (ALX homeobox 4)
- HOXA1 (homeobox A1)
- HMGB1 (high mobility group box 1)
